# rno-miR-743a-5p

Organism: Rattus norvegicus
Source: miRDB v6.0
Method: targets predicted by MirTarget, scored from 50 to 100; a score above 80 is most likely real

Predicted targets, score 80 to 90 (50):
Ak5 Akr7a2 Armcx2 Atg4a B3galt2 B3gnt8 C14h5orf52 Casp7 Cer1 Copb1 Cpne4 Cpsf6 Dhx32 Enc1 Fam168b Fbxo33 Fnip1 Gap43 Gstt2 H6pd Igsf1 Il22ra2 Kcnc2 Lamp3 Lgr4
Maff Mapk14 Mepe Mlf1 Mtss1 Naa30 Palmd Pcgf3 Pdia5 Pla2g2e Ppp4r3b Psph Ptprn2 Spon1 Spry1 Taf2 Tbpl1 Tmem243 Trub1 Ube3a Usp31 Uxs1 Wwc2 Zfp423 Zfr

Predicted targets, score 90 to 100 (35):
- Mfsd6 (major facilitator superfamily domain containing 6)
- Slc18a2 (solute carrier family 18 member A2)
- Rap2c (RAP2C, member of RAS oncogene family)
- Pfn1 (profilin 1)
- Eif4a1 (eukaryotic translation initiation factor 4A1)
- Actn3 (actinin alpha 3)
- Esd (esterase D)
- Ogt (O-linked N-acetylglucosamine (GlcNAc) transferase)
- Runx2 (RUNX family transcription factor 2)
- Cbfb (core-binding factor subunit beta)
- Lamc1 (laminin subunit gamma 1)
- Hint3 (histidine triad nucleotide binding protein 3)
- Ndufc2 (NADH:ubiquinone oxidoreductase subunit C2)
- Kif23 (kinesin family member 23)
- Mettl6 (methyltransferase 6, tRNA N3-cytidine)
- Thoc2 (THO complex subunit 2)
- Tmem109 (transmembrane protein 109)
- Chlsn (cholesin)
- Ppp1r1c (protein phosphatase 1, regulatory (inhibitor) subunit 1C)
- Cdk19 (cyclin-dependent kinase 19)
- Ogfr (opioid growth factor receptor)
- Ppp2r1b (protein phosphatase 2 scaffold subunit A beta)
- Bcor (BCL6 co-repressor)
- Mob1b (MOB kinase activator 1B)
- Cav2 (caveolin 2)
- Hspa4 (heat shock protein family A (Hsp70) member 4)
- Atp5mg (ATP synthase membrane subunit G)
- Homer1 (homer scaffold protein 1)
- Dkk1 (dickkopf WNT signaling pathway inhibitor 1)
- Nfat5 (nuclear factor of activated T-cells 5)
- Slc25a51 (solute carrier family 25, member 51)
- Npl (N-acetylneuraminate pyruvate lyase)
- Impdh1 (inosine monophosphate dehydrogenase 1)
- Ostm1 (osteoclastogenesis associated transmembrane protein 1)
- Slitrk5 (SLIT and NTRK-like family, member 5)
